GO0014911 positive regulation of smooth muscle cell migration
Rattus norvegicus, miEAA, miRWalk GO mature

microRNAs (7):
rno-miR-1-3p, rno-miR-15b-5p, rno-miR-16-5p, rno-miR-206-3p, rno-miR-25-3p, rno-miR-320-3p, rno-miR-92b-3p
